Disease: dicarboxylic aminoaciduria
Species: Rattus norvegicus
Database: Rat Genome Database disease ontology annotations
Description: An amino acid metabolic disorder that is characterized by an excess urinary excretion of aspartate and glutamate acidic amino acids.
Identifier: DOID:0060650
Synonyms: DCBXA; Dicarboxylic amino aciduria; Dicarboxylicamino Aciduria; dicarboxylicaminoaciduria; Glutamate and aspartate transport defect; glutamate-aspartate transport defect
Parent terms: is a autosomal recessive disease; is a intellectual disability; is a Renal Aminoacidurias; is a amino acid metabolic disorder
Evidence codes: ISO sequence orthology; ISS sequence or structural similarity

Genes annotated directly (1):
- Slc1a1 (solute carrier family 1 member 1): ISO from CTD; ISO from ClinVar PMID:25741868; ISS from MouseDO | susceptibility, ISO from OMIM
